Organism: Homo sapiens
Source: Probes & Drugs

Targets (6):
- ALDH1A1 (aldehyde dehydrogenase 1 family member A1): biochemical pActivity 4.6
- HPGD (15-hydroxyprostaglandin dehydrogenase): biochemical pActivity 4.6
- IMPA1 (inositol monophosphatase 1): biochemical pActivity 4.55
- LMNA (lamin A/C): biochemical pActivity 5.35
- NPSR1 (neuropeptide S receptor 1): biochemical pActivity 5.0
- RXFP1 (relaxin family peptide receptor 1): biochemical pActivity 4.45

Compound: WAY-329539
